Set: GOBP_TYPE_II_INTERFERON_MEDIATED_SIGNALING_PATHWAY
Species: Mus musculus
Database: MSigDB 2026.2.Mm, GO biological process
Description: type II interferon-mediated signaling pathway
Exact source: GO:0060333

Members (26):
Jak2, Txk, Parp14, Pparg, Hpx, Trp53, Ptpn2, Pik3c3, Nlrc5, Med1, Otop1, Jak1, Dnaja3, Parp9, Igtp, Irgm1, Irf1, Ifngr2, Cdc37, Ifngr1, Ciita, Tyk2, Irgm2, Arg1, Ifng,
Stat1
